Organism: Homo sapiens
Source: Harmonizome dataset GeneRIF Biological Term Annotations
Set type: biological term
Association: gene-biological term associations from literature-supported statements describing functions of genes
Measurement: association by literature curation

Genes (10):
CALD1, HSPB1, ICAM1, ILK, MICAL1, MICAL2, PLAAT4, TPM3, TTC9, VASP

Gene list: microfilament
A filamentous structure formed of a two-stranded helical polymer of the protein actin and associated proteins. Actin filaments are a major component of the contractile apparatus of skeletal muscle and the microfilaments of the cytoskeleton of eukaryotic cells. The filaments, comprising polymerized globular actin molecules, appear as flexible structures with a diameter of 5-9 nm. They are organized into a variety of linear bundles, two-dimensional networks, and three dimensional gels. In the cytoskeleton they are most highly concentrated in the cortex of the cell just beneath the plasma membrane. (Gene Ontology, GO_0005884)
